# Global developmental delay-alopecia-macrocephaly-facial dysmorphism-structural brain anomalies syndrome

Organism: Homo sapiens
Source: Orphanet rare diseases and associated genes

A rare disorder of ornithine metabolism characterized by global developmental delay, alopecia, macrocephaly, and dysmorphic facial features (including high and broad forehead, hypertelorism, ptosis, blepharophimosis, downslanting palpebral fissures, deep-set eyes, large ears, and retrognathia or high arched palate). Additional reported manifestations are sensorineural hearing loss, spasticity, hypotonia, hypoplastic nails, cryptorchidism, and clinodactyly, among others. Brain imaging may show white matter abnormalities, periventricular cysts, enlarged lateral ventricles, or prominent perivascular spaces.

Associated genes (1):
- ODC1 (ornithine decarboxylase 1): disease-causing germline mutation(s) (gain of function), PMID:30239107 PMID:30475435 PMID:30544565

Identifier: ORPHA:544488
Parent terms: is a Multiple congenital anomalies/dysmorphic syndrome-intellectual disability; is a Disorder of ornithine metabolism; is a Neurometabolic disease; is a Genetic multiple congenital anomalies/dysmorphic syndrome-intellectual disability
